Organism: Mus musculus
Source: miEAA, GO Annotations indirect mature

microRNAs (7):
- mmu-miR-1195
- mmu-miR-24-3p
- mmu-miR-3082-5p
- mmu-miR-3089-5p
- mmu-miR-706
- mmu-miR-804
- mmu-miR-883b-5p

microRNA set: nuclear origin of replication recognition complex (GO:0005664)
